# Trihexosylceramide (d18:1/20:0)

Organism: Homo sapiens
Source: Harmonizome dataset HMDB Metabolites of Enzymes
Set type: metabolite
Association: protein-metabolite associations by manual literature curation
Measurement: association by literature curation

Genes (62):
SMPD1, GM2A, PIGC, GBGT1, PIGW, PIGK, GLTP, NPC2, PIGG, CD1E, PIGT, PIGV, PIGH, GBA1, CPTP, PIGQ, ASAH2, PIGM, PIGP, PLEKHA8P1, ACER2, PIGU, PIGX, GALC, PIGY,
GLTPD2, HEXA, UGCG, HEXB, ABCA7, ENPP7, B3GALT5, KLRB1, B3GNT5, PIGS, SMPD4, A4GALT, ACER1, CERS1, CD1B, GPAA1, CERT1, SMPD2, CERS5, SMPD3, LBP, GBA2, PIGL, ASAH1, GLA,
PIGO, PIGB, PIGA, CD1D, ASAH2B, CD1A, PIGZ, PLEKHA8, PIGN, PIGF, B3GALNT1, CD1C

Link: http://www.hmdb.ca/metabolites/HMDB04881
